Gene list: heparan sulfate proteoglycan biosynthetic process (GO:0015012)
Species: Danio rerio
Database: FishEnrichr library GO Biological Process GeneRIF Predicted zscore
Set type: genes predicted for the term from their co-expression with genes already linked to it

Genes (90):
ackr3b adgrg6 ajuba akap12b alcamb amotl2a apela arf1 asb11 bmp2b bmp4 boc ccnd1 cdon cers2b crabp2a crabp2b creb3l2 csad cyp26a1 dkc1 dlx3b dvl2 eda efnb2b
eif4ebp3l elavl1a ephb4b erbb2 etv4 fbl fermt2 fgf3 fgfr1a foxa3 fzd2 fzd7a gata6 gli2a gpc4 gsc her1 her7 hes1 hmcn2 id1 igf2b ism1 itga5 itga8
itgb1a jdp2b krt8 lamb1a mmp14a mmp2 mych net1 nog1 panx1a pcdh18b pdgfra pes1 pip5k1aa plod1a pou5f3 prickle1b rac1a rasl11b ror2 sae1 sfrp1a slc16a1b slc43a1a smarca4a
smo snai1a snu13b sox19a sp5l sparc spry4 stm tbxta vangl2 vox vrtn wls yap1 ybx1
